# methionine synthase activity

Organism: Rattus norvegicus
Source: Gene Ontology annotations
Aspect: molecular function
Evidence codes: EXP inferred from experiment; IBA biological aspect of ancestor; IDA direct assay; IEA electronic annotation; ISO sequence orthology

Catalysis of the reaction: (6S)-5-methyl-5,6,7,8-tetrahydrofolate + L-homocysteine = (6S)-5,6,7,8-tetrahydrofolate + L-methionine.

Genes annotated directly (1):
- Mtr (5-methyltetrahydrofolate-homocysteine methyltransferase): enables, EXP PMID:9219091; IDA PMID:9972236; IEA; IBA; 1 more

Identifier: GO:0008705
Synonyms: 5-methyltetrahydrofolate-homocysteine S-methyltransferase activity; cobalamin-dependent methionine synthase activity
Parent terms: is a S-methyltransferase activity
